Organism: Saccharomyces cerevisiae S288C
Source: Alliance of Genome Resources disease annotations
Evidence codes: IEA electronic annotation

Associated genes (1):
- ELO3 (fatty acid elongase ELO3): implicated via orthology, IEA based on ELOVL4 (Hsa)

Disease: spinocerebellar ataxia 34
An autosomal dominant cerebellar ataxia that is characterized by papulosquamous, ichthyosiform plaques at birth and progressive ataxia, dysarthria, nystagmus and hyporeflexia, has material basis in mutation in the ELOVL4 gene.
Identifier: DOID:0050981
Synonyms: erythrokeratodermia - ataxia; erythrokeratodermia with ataxia; Giroux Barbeau syndrome; spinocerebellar ataxia type 34
Parent terms: is a autosomal dominant cerebellar ataxia; is a Genetic Skin Diseases
